# succinate-semialdehyde dehydrogenase [NAD(P)+] activity

Organism: Homo sapiens
Source: Gene Ontology annotations
Aspect: molecular function
Evidence codes: IEA electronic annotation

Catalysis of the reaction: succinate semialdehyde + NAD(P)+ + H2O = succinate + NAD(P)H + H+.

Genes annotated directly (1):
- ALDH5A1 (aldehyde dehydrogenase 5 family member A1): enables, IEA

Further genes annotated to more specific terms (1):
ALDH2

Identifier: GO:0009013
Parent terms: is a oxidoreductase activity, acting on the aldehyde or oxo group of donors, NAD or NADP as acceptor
Child terms with annotated genes: succinate-semialdehyde dehydrogenase (NAD+) activity (2)
